Organism: Homo sapiens
Source: Enrichr library Rummagene signatures
Set type: gene sets mined from supplementary tables of open-access papers
Resource: https://rummagene.com/

Labelled down (26):
- TXNIP (thioredoxin interacting protein)
- ARHGEF7 (Rho guanine nucleotide exchange factor 7)
- HINT3 (histidine triad nucleotide binding protein 3)
- CPE (carboxypeptidase E)
- IGFBP5 (insulin like growth factor binding protein 5)
- PSAT1 (phosphoserine aminotransferase 1)
- DUSP2 (dual specificity phosphatase 2)
- COL12A1 (collagen type XII alpha 1 chain)
- TFAP2A (transcription factor AP-2 alpha)
- CCN5 (cellular communication network factor 5)
- RAB32 (RAB32, member RAS oncogene family)
- SMAD3 (SMAD family member 3)
- PTK2 (protein tyrosine kinase 2)
- STK4 (serine/threonine kinase 4)
- CDH19 (cadherin 19)
- CYP1A1 (cytochrome P450 family 1 subfamily A member 1)
- RAB39B (RAB39B, member RAS oncogene family)
- KRABD5 (KRAB domain containing 5)
- AREG (amphiregulin)
- CDH11 (cadherin 11)
- CDH26 (cadherin 26)
- GPR65 (G protein-coupled receptor 65)
- MAP2K5 (mitogen-activated protein kinase kinase 5)
- KIT (KIT proto-oncogene, receptor tyrosine kinase)
- CCAR1 (cell division cycle and apoptosis regulator 1)
- PEG10 (paternally expressed 10)

Gene list: PMC3087335-1471-2407-9-280.nxml--Down-regulated Genes
Study: PMC3087335
